3-hydroxybutyrate dehydrogenase activity
Sus scrofa, Gene Ontology annotations

Catalysis of the reaction: (R)-3-hydroxybutanoate + NAD+ = acetoacetate + H+ + NADH.

Identifier: GO:0003858
Parent terms: is a oxidoreductase activity, acting on the CH-OH group of donors, NAD or NADP as acceptor
Aspect: molecular function
Evidence codes: IBA biological aspect of ancestor; IEA electronic annotation

Genes annotated directly (2):
- BDH1 (3-hydroxybutyrate dehydrogenase 1): enables, IEA; IBA
- BDH2 (3-hydroxybutyrate dehydrogenase 2): enables, IEA; IBA
